# GOBP_EXTRACELLULAR_MATRIX_DISASSEMBLY

Organism: Mus musculus
Source: MSigDB 2026.2.Mm, GO biological process

extracellular matrix disassembly

Members (45):
- Ctss (cathepsin S)
- Exoc8 (exocyst complex component 8)
- Pbxip1 (pre B cell leukemia transcription factor interacting protein 1)
- Fscn1 (fascin actin-bundling protein 1)
- Mmp9 (matrix metallopeptidase 9)
- Flot1 (flotillin 1)
- Cst3 (cystatin C)
- Il6 (interleukin 6)
- Lamc1 (laminin, gamma 1)
- Klk4 (kallikrein related-peptidase 4 (prostase, enamel matrix, prostate))
- Kif9 (kinesin family member 9)
- Ddr2 (discoidin domain receptor family, member 2)
- Stat3 (signal transducer and activator of transcription 3)
- Wdr72 (WD repeat domain 72)
- Timp3 (tissue inhibitor of metalloproteinase 3)
- Ddr1 (discoidin domain receptor family, member 1)
- Tgfb2 (transforming growth factor, beta 2)
- Clasp2 (CLIP associating protein 2)
- Plg (plasminogen)
- Sh3pxd2b (SH3 and PX domains 2B)
- Adamts5 (ADAM metallopeptidase with thrombospondin type 1 motif 5)
- Noxo1 (NADPH oxidase organizer 1)
- Carmil2 (capping protein regulator and myosin 1 linker 2)
- Mmp13 (matrix metallopeptidase 13)
- Mmp2 (matrix metallopeptidase 2)
- Ctsg (cathepsin G)
- Cttn (cortactin)
- Meltf (melanotransferrin)
- Adamts15 (ADAM metallopeptidase with thrombospondin type 1 motif 15)
- Plau (plasminogen activator, urokinase)
- Dpp4 (dipeptidylpeptidase 4)
- Plaur (plasminogen activator, urokinase receptor)
- Eng (endoglin)
- Clasp1 (CLIP associating protein 1)
- Mmp20 (matrix metallopeptidase 20 (enamelysin))
- Ets1 (Ets proto-oncogene 1, transcription factor)
- Pdpn (podoplanin)
- Fgfr4 (fibroblast growth factor receptor 4)
- Sema5a (sema domain, seven thrombospondin repeats (type 1 and type 1-like), transmembrane domain (TM) and short cytoplasmic domain, (semaphorin) 5A)
- Hpn (hepsin)
- Lcp1 (lymphocyte cytosolic protein 1)
- Gdpd2 (glycerophosphodiester phosphodiesterase domain containing 2)
- Fap (fibroblast activation protein)
- Reck (reversion-inducing-cysteine-rich protein with kazal motifs)
- Cma1 (chymase 1, mast cell)

Exact source: GO:0022617
